Organism: Homo sapiens
Source: miEAA, NPInter mature

microRNAs (9):
hsa-miR-1202, hsa-miR-1236-3p, hsa-miR-141-3p, hsa-miR-186-3p, hsa-miR-22-3p, hsa-miR-3194-5p, hsa-miR-4264, hsa-miR-4311, hsa-miR-642a-5p

microRNA set: MGP
